MP_INCREASED_URINE_MAGNESIUM_LEVEL
Mus musculus, MSigDB 2026.2.Mm, Mammalian Phenotype Ontology

higher than normal amount of magnesium in the urine

Exact source: MP:0011435

Members (13):
- Clcnkb (chloride channel, voltage-sensitive Kb)
- Slc5a2 (solute carrier family 5 (sodium/glucose cotransporter), member 2)
- Stk39 (serine/threonine kinase 39)
- Slc12a1 (solute carrier family 12, member 1)
- Mmut (methylmalonyl-Coenzyme A mutase)
- Slc46a1 (solute carrier family 46, member 1)
- Mrpl51 (mitochondrial ribosomal protein L51)
- Umod (uromodulin)
- Kctd1 (potassium channel tetramerisation domain containing 1)
- Slc4a11 (solute carrier family 4, sodium bicarbonate transporter-like, member 11)
- Mtss1 (MTSS I-BAR domain containing 1)
- Slc2a9 (solute carrier family 2 (facilitated glucose transporter), member 9)
- Slc12a3 (solute carrier family 12, member 3)
